CDCP2
Homo sapiens, miEAA, NPInter mature

microRNAs (15):
- hsa-miR-1207-3p
- hsa-miR-4316
- hsa-miR-3116
- hsa-miR-490-3p
- hsa-miR-378a-3p
- hsa-miR-4254
- hsa-miR-4322
- hsa-miR-1276
- hsa-miR-652-3p
- hsa-miR-4265
- hsa-miR-378c
- hsa-miR-4296
- hsa-miR-4302
- hsa-miR-24-2-5p
- hsa-miR-1301-3p
